stimuli
Homo sapiens, Harmonizome dataset GeneRIF Biological Term Annotations

Set type: biological term
Association: gene-biological term associations from literature-supported statements describing functions of genes
Measurement: association by literature curation

Genes (370):
ABAT ABCG2 ACE ACTA2 ACTN3 ADAM10 ADAM15 ADAM17 ADCYAP1R1 ADIPOQ ADM ADM2 AFF1 AGT AIRE AKAP5 AKT1 AMY1A AMY1B AMY1C ANGPT1 ANGPTL7 ANKK1 ARF4 ASIC3
ATF3 ATG16L1 ATIC ATM ATXN2 AVPR1A B3GAT1 BAX BCL2L10 BCL2L11 BDKRB1 BDKRB2 BDNF BECN1 BIRC5 BIRC7 BMF BRAF BRCA1 BRD2 CALHM1 CASP2 CASP3 CASR CBR3
CCL2 CCL20 CCN1 CCN2 CCND1 CD19 CD44 CD69 CD80 CDKN1A CDKN2A CFTR CHUK CLOCK COL18A1 COMT CREB3 CRH CRHR1 CRP CTSL CXCL10 CXCL11 CXCL12 CXCL8
CXCR4 CYP17A1 CYP19A1 CYP2A6 CYTIP DCP1A DEFB4A DHX32 DRD2 DRD3 DRD4 DUSP1 DUSP3 DUSP8 EBI3 ECE1 EGF EGFL7 EGFR EGR3 EIF4EBP1 ELN ENO1 EPAS1 ERBB4
ERC1 ERCC6 F2 F3 FAAH FAS FASN FBXW7 FCER1A FCGR2A FCGR2B FCGR3A FCGR3B FLG FLT3LG FMR1 FOXC2 FOXO3 FOXO4 FOXP3 G3BP1 GABPA GCG GDF15 GDNF
GH1 GHR GHRL GIP GLI1 GMNN GPBAR1 GPC3 GRB14 GSK3B H3C2 HAMP HBEGF HCN4 HIF1A HJV HK1 HK2 HMGA2 HMGB1 HMOX1 HNF1A HOPX HOXA10 HSPA2
HTR1A HTRA2 HTT IFNG IFNGR2 IGF1 IGF2BP3 IKBKE IKBKG IL10 IL12A IL17A IL18 IL18BP IL19 IL1A IL1B IL36G IL6 IL7 IL7R ING1 ITGA2 ITGA4 ITGB1
ITGB7 JUND KCNH2 KCNK10 KCNK3 KLF2 KLF4 KLF5 KMT2A LAT LCN2 LEP LGALS1 LGALS3 LOXL1 LRRFIP1 LYN MADCAM1 MAOA MAP2K4 MAP3K11 MAP3K3 MAP3K5 MAP3K7 MAPK1
MAPK14 MAPK3 MAPK8 MAPT MC1R MCL1 MIF MIR155 MMP1 MMP13 MMP14 MMP2 MMP8 MMP9 MOAP1 MS4A1 MTOR MX1 NAMPT NDRG1 NDUFA13 NELFE NEU3 NFKB1 NGF
NLRC5 NOD2 NOX5 NPPA NPSR1 NR1D1 NR3C1 NTF3 NUCLEOLIN NYX OLR1 ORAI1 OXT P2RX4 P2RX7 P2RY1 P2RY6 PARP1 PAX4 PDLIM2 PECAM1 PFKFB3 PHOX2A PIDD1 PIN1
PINK1 PIP5K1A PKDCC PNMT PPP1R13L PREX1 PRKCD PRKCZ PRKN PROS1 PTEN PTGS2 PTK2 PTPRC PTPRM PTX3 PYY QSOX1 RABIF RAC1 RAC2 RAP1GDS1 RAPGEF3 RASA1 RB1
RBBP8 RBP4 RELA RETN RIPK1 RPS6KA4 RPS6KA5 RPS6KB1 RSAD2 RUBCN S100A1 S100A8 S100A9 S100B SAMD4A SERPINB2 SERPINE1 SETD7 SIGLEC5 SIRT1 SKAP1 SLC11A1 SLC25A31 SLC4A2 SLC6A3
SLC6A4 SMG1 SND1 SOCS1 SPN STAT3 STK11 STUB1 TAC1 TACR1 TBC1D4 TERT TFF3 TFPI TFR2 TGFB1 TGM2 TIA1 TIMP1 TIMP2 TLR2 TLR3 TLR4 TMBIM4 TMED10
TNF TNFAIP3 TNFRSF11A TNFRSF11B TNFRSF1A TNFRSF1B TNFSF10 TNFSF11 TNFSF13B TNFSF15 TNK2 TP53 TP63 TP73 TPH2 TRAP1 TREM2 TRPA1 TRPC1 TRPM2 TRPV1 TRPV2 TRPV4 TRRAP TSLP
TXNIP TYROBP UCN UVRAG VASN VDAC1 VEGFA VEGFC VEGFD VGF VHL VIPR1 VIPR2 VWF WASL WNK1 XKR8 YWHAG YWHAQ ZYX
